# coronary artery

Organism: Sus scrofa
Source: TISSUES (Jensen lab), knowledge channel; confidence from 1 to 5
Aspect: BrendaTissueOBO

Either of two arteries that arise one from the left and one from the right side of the aorta immediately above the semilunar valves and supply the tissues of the heart itself.

Genes annotated directly: confidence 4, UniProtKB-RC (5):
- ATP2A3 (ATPase sarcoplasmic/endoplasmic reticulum Ca2+ transporting 3)
- CALCRL (calcitonin receptor like receptor)
- KCNN3 (potassium calcium-activated channel subfamily N member 3)
- KCNQ1 (potassium voltage-gated channel subfamily Q member 1)
- P2RY2 (purinergic receptor P2Y2)

Identifier: BTO:0000290
Parent terms: is a artery
